Leukocyte adhesion deficiency type III ORPHA:99844
Homo sapiens, Enrichr library Orphanet Augmented 2021

Set type: genes associated with a disease
Resource: http://www.orphadata.org/

Genes (101):
RASAL3, TNFRSF1B, CD48, SLAMF1, NCF1B, CD84, IL16, GAB3, CD52, NCF4, CST7, PLCB2, THEMIS2, BTK, LAIR1, CORO1A, TMC8, KLHL6, CD53, OSM, ARHGAP45, LAT2, PIK3CG, AIF1, SASH3,
FGR, LCP2, PTPN7, NCF1C, PSTPIP1, GPR65, CD300A, TAGAP, ALOX5AP, HCST, CYTIP, DPEP2, IL2RG, EVI2B, DOCK2, IKZF1, ABI3, S1PR4, PLEK, LAPTM5, HCLS1, LST1, PIK3R5, LSP1, LYL1,
GPR132, GIMAP2, ICAM2, ARHGAP25, PTPRC, ARHGDIB, SPI1, MYO1G, FERMT3, GIMAP6, GMFG, TRAF3IP3, NCF1, CSF2RB, DOK2, MFNG, NCKAP1L, PTPN22, LGALS9, IL10RA, NKG7, TBC1D10C, GPSM3, C11orf21, ARHGAP30,
ARHGAP4, P2RX1, WAS, TASL, CD244, SAMSN1, SELPLG, VAV1, ITGAL, APOBR, NRROS, BIN2, RCSD1, CYTH4, CD37, SNX20, SPN, ITGB2, MYO1F, ARHGAP9, P2RY8, TIPE2, PARVG, PIK3R6, RAC2,
CEACAM21
